Organism: Homo sapiens
Source: CellMarker 2.0
Tissue: Skeletal muscle
Condition: normal

Marker genes (1):
- TNMD (tenomodulin): experiment (PMID 32396864)

Cell type: Tenogenic cell, Skeletal muscle
Papers: A Human Skeletal Muscle Atlas Identifies the Trajectories of Stem and Progenitor Cells across Development and from Human Pluripotent Stem Cells. Cell stem cell 2020 (PMID 32396864)
